# NCI-H747

Organism: Homo sapiens
Source: Harmonizome dataset COSMIC Cell Line Gene Mutation Profiles
Set type: cell line
Association: gene-cell line associations by mutation of gene in cell line
Measurement: gene mutation by data aggregation

disease: colorectal adenocarcinoma (Cell Line Ontology, CLO_0008114)

Genes (314):
ZNF687, CCDC88C, TRAPPC2B, ILF3, KIAA1671, DRD1, DYNC2I1, CBX8, PLPP2, RGL3, TCP11L2, SYTL2, TPO, G6PC2, OR51G1, RC3H1, PTPRD, TTPA, JMJD1C, SAA1, ZNRF3, PLAAT1, PRKCSH, SLC31A2, TAF6L,
FRMPD2, AGBL4, OR10A5, MAPK12, SEC31B, DNAH3, PSG6, FLJ34521, ABCF3, TRIM48, ETV6, AUTS2, ARID1B, NCOR1, RPA4, PRPF40A, PCDHA6, SART3, POLQ, NOTCH2NLA, ADORA2A, USP2, LRRK1, PLEKHB2, ZNF830,
MUC6, INHA, FAM153B, NKX2-2, RABGAP1L, ADAM21, ADCY10, TUBGCP6, ADAMTSL2, SYNCRIP, ADGRG7, ITGA4, BAHCC1, SYNM, SERINC4, SEMA6A, CRYBB2, ZBTB37, TBC1D4, SLC9A3, DHCR24, RTKN2, PIK3CA, LRRTM1, STAR,
TRIM64B, CDHR5, MOGS, VDAC3, PCDH15, PLEKHA7, PLEK, PHKA1, PCDH17, PLEKHH1, TRIM66, DIS3, USHBP1, TBL1Y, BACH2, CTTNBP2, VN1R1, MUC21, FBXL7, KDM4B, SPATS2, PCLO, PNPLA1, GPR75, PLXNA4,
SH3BP5, PROK2, SPRED1, KIF2B, SMPD1, EBF3, PRAMEF11, MTPAP, IFT172, IWS1, ARHGEF18, APC, SPRR2E, SCFD1, STEAP4, KRT6A, MBTPS1, MAN1A1, SZT2, SIPA1L2, KBTBD3, TEX14, UTP14A, FUT6, ZNF30,
KRTAP10-9, CDCA7, PDE11A, PCSK7, FAM90A1, TOR1A, CST2, ANO2, PZP, ANKRD46, DSPP, NUDCD1, ATP2B2, PICALM, NCKAP1, IRAG2, OOSP2, PALD1, MPPED1, UBE2W, TBX5, MMP28, OPN3, PTTG1, USH2A,
FAT2, DCST2, MIOS, ATP13A3, OR10S1, MAGEE2, TTN, ZNF83, TDRD12, GAS2L2, KRAS, LMTK1, TTBK2, NEB, PCDHGA7, PCDHB10, ANKS1A, NAF1, KRT17P1, FANCC, MRTFA, ATM, JPH3, TRAPPC13, NUSAP1,
KRT78, ZNF184, ABCC8, OR2L3, MRPS31, NCKAP5L, REV3L, PCDHB4, DCAF4L2, PRF1, PCSK6, DAAM1, HLTF, CDHR3, ADGRL3, IBSP, DDX46, LCE3E, ZNF252P, MIA2, RHBG, THBS2, USP24, NCAPD3, ATE1,
BAIAP3, LCTL, MYH14, OPHN1, ALPK2, ANTXR1, PCDHGA6, TP53, ZNF790, HIP1R, TUT7, GPRC5A, OR2T33, NEIL2, DSEL, WWC1, ZNF236, TM9SF2, EXTL3, CENPU, VWA5B2, ADAMTS13, BCAP29, HYDIN, PTPRZ1,
ASCC3, NIPBL, GPC6, TIMP2, SGCE, EGFL6, ABCD3, FLG, CYP2C8, RNF181, SP140L, SEC14L4, PCDHB13, SLC12A3, RBMXL3, RAD51AP1, CR2, ADRB2, TXNDC11, ELOA3P, OGA, ZNF34, PCDH10, CADPS, ADGRG4,
LCE2B, HYCC1, GRIN2A, ERI2, SARNP, ABLIM1, DNAH10, STK17A, CSF3, ZNF746, UNC80, LSM14A, PCDHA8, ADAMTSL3, EHBP1, FAT1, ANO5, PAPPA, FOSB, NFKB1, LPA, WIZ, SLC12A7, KMT2C, CDK14,
OFD1, TXNRD3, COL15A1, FRAS1, IGSF21, RASSF9, EIF2AK4, NAGLU, DNAH17, LRRK2, PARP14, KLHL30, FBXO39, CA10, DNAJC13, GCM2, INSC, DNMT3B, SPINK5, SCGB3A1, ANGPT2, SF3B1, SORCS1, ZFPM1, LOXL3,
PDPR, TTC16, TNNI3K, DPYSL3, ADCY8, EPRS1, PKD1L3, FN1, KRT16, NUP42, MC1R, CLSTN3, RALY, DLGAP2
